# receptor ligand activity

Organism: Xenopus laevis
Source: Gene Ontology annotations
Aspect: molecular function
Evidence codes: IEA electronic annotation; TAS traceable author statement

The activity of a gene product that interacts with a receptor to effect a change in the activity of the receptor. Ligands may be produced by the same cell that expresses the receptor. Ligands may also be expressed at the plasma membrane of an adjacent cell (e.g. Notch ligands) or be secreted and diffuse extracellularly from their point of origin to the receiving cell (e.g. interleukins).

Genes annotated directly (1):
- gdf6.L (growth differentiation factor 6 L homeolog): enables, TAS (part of BMP signaling pathway) PMID:32737436

Genes annotated directly: enables, IEA (9):
btc.L, nrg4.L, ereg.L, btc.S, sst.S, clcf1.S, clcf1.L, sst.L, ereg.S

Further genes annotated to more specific terms (261):
gdf1.S, cxcl2.S, mstn.L, fgf23.S, gmfb.L, vegfc.S, flt3lg.S, pdgfb.L, epo.L, inhbb.S, gdf11.L, trh.S, fgf7.S, ifnl9.L, il1b.S, cartptl.S, nodal1.S, MGC145330.L, bmp10.L, cxcl8a.2.L, xt6l.L, cartptl.L, il17bl.S, nppa.L, fgf8.S,
trh.L, pthlh.S, fgf12.S, bmp6.S, fgf23.2.L, tgfb2.S, nts.S, fgf4.L, fgf7.L, nodal6.S, bmp3.L, fgf16.L, pdgfb.S, cxcl10.S, fgf2.S, nodal6.L, igf3.L, epo.S, dhh.L, fgf5.S, gdf9.L, fgf10.L, fgf22.L, gpha2.L, fgf8.L,
gdf7.L, fgf2.L, prl.2.S, stc1.L, gdnf.S, vgf.L, ifnl1.S, ucn3.S, vip.L, fgf6.S, insl5.L, nppa.S, lep.L, bglap.S, ccl20.L, fgf19.L, pmch.S, xt6l.S, artn.L, il17c.S, insl3.S, gcg.L, bmp4.S, retn.2.L, gdnf.L,
csf3.L, fgf10.S, grem1.L, thpo.S, MGC145330.S, igf1.L, pdgfa.L, fgf13.S, nts.L, bmp10.S, bmp7.2.S, cartpt.L, ntf4.L, stc2.L, gdf5.L, vegfa.L, avp.S, pyy.S, ucn1.L, amh.S, nppb.L, crh.S, bmp3.S, gal.2.L, pdgfc.S,
cxcl12.S, admp2.L, bmp5.L, gh2.S, admp.L, fgf1.L, pomc.S, il16.L, ghrh.L, igf2.L, inhbb.L, rln3.S, nppc.L, lhb.L, fgf23.L, cxcl10.L, nppb.S, mstn.2.S, gnrh2.L, nodal.L, tgfb1.S, fgf20.S, ifnl2.L, vegfc.L, ptn.S,
avp.L, pthlh.L, stc2.S, pdgfa.S, bmp6.L, gdf9.S, thpo.L, nodal1.L, gdf5.S, nampt.L, fgf1.S, wnt6.S, gip.L, crh.L, gip.S, gdf15.L, gmfg.S, ifnl4.L, fshb.S, rflb.S, spx.L, inhba.L, mdk.S, metrnl.L, nppc.S,
fgf20.L, fgf9.S, inhbc.2.L, cxcl12.L, gdf6.S, insl5.S, il17c.L, inhbc.L, pdgfc.L, admp.S, adm2.S, dhh.S, oxt.L, inhbc.S, insl3.L, rabep1.L, bmp4.L, npy.S, ins.S, cxcl14.L, ptn.L, fgf12.L, ifnl5.L, rabep1.S, bmp7.2.L,
ccl4.L, il10.S, tshb.L, bmp7.L, dand5.S, cck.S, lefty1.L, rln3.L, apln.S, adcyap1.L, fgf14.S, adm2.L, gdf10.L, fgf9.L, fshb.L, gdf3.S, il11.S, cga.S, cxcl8b.2.L, oxt.S, cck.L, nodal5.2.L, cxcl8a.L, nodal3.L, fgf13.L,
cxcl8a.S, nodal5.L, fgf16.S, fgf14.L, lep.S, il26.L, gphb5.L, prl.L, npy.L, vegfd.L, rflb.L, ndp.S, cxcl8a.2.S, cxcl13.L, lefty1.S, vegfb.L, tgfb2.L, cga.L, bmp7.S, vegfa.S, gnrh1.L, mstn.S, bmp2.L, fgf19.S, fgf4.S,
inhba.S, bmp15.L, fgf6.L, igf2.S, nampt.S, nodal3.2.L, prl.S, stc1.S, bmp2.S, il10.L, nodal.S, nodal2.L, adcyap1.S, ucn3.L, inha.L, pdgfd.S, gdf15.S, adm.S, iappl.S, tgfb1.L, fgf3.L, ins.L, pomc.L, vip.S, gdf7.S,
csf1.S, il17d.S, cxcl8b.S, mdk.L, artn.S, ndp.L, ccl5.L, lif.L, adm.L, tshb.S, csf3.S

Identifier: GO:0048018
Synonyms: signaling receptor ligand activity
Parent terms: is a signaling receptor activator activity
Child terms with annotated genes: cytokine activity (46); hormone activity (103); growth factor activity (127); morphogen activity (8); neuropeptide activity (21)
